GO term: positive regulation of hydrogen peroxide biosynthetic process
Species: Canis lupus familiaris
Database: Gene Ontology annotations
Description: Any process that increases the rate, frequency or extent of hydrogen peroxide biosynthesis. The chemical reactions and pathways resulting in the formation of hydrogen peroxide (H2O2), a potentially harmful byproduct of aerobic cellular respiration which can cause damage to DNA.
Identifier: GO:0010729
Synonyms: positive regulation of hydrogen peroxide biosynthesis
Parent terms: is a regulation of hydrogen peroxide biosynthetic process; is a positive regulation of reactive oxygen species biosynthetic process
Regulates: positively regulates hydrogen peroxide biosynthetic process
Aspect: biological process
Evidence codes: IEA electronic annotation

Genes annotated directly (1):
- ZNF205 (zinc finger protein 205): involved in, IEA
